Organism: Homo sapiens
Source: Gene Ontology annotations
Aspect: biological process
Evidence codes: IBA biological aspect of ancestor; IDA direct assay; IEA electronic annotation; IMP mutant phenotype; ISS sequence or structural similarity; NAS non-traceable author statement; TAS traceable author statement

Genes annotated directly (9):
- ACER1 (alkaline ceramidase 1): involved in, ISS; IEA
- ALOX12B (arachidonate 12-lipoxygenase, 12R type): involved in, IDA PMID:21558561; IEA
- ALOXE3 (arachidonate epidermal lipoxygenase 3): involved in, IDA PMID:21558561; IEA
- GAL3ST1 (galactose-3-O-sulfotransferase 1): involved in, IDA PMID:8830034; IEA
- SERINC1 (serine incorporator 1): involved in, ISS
- SPTLC1 (serine palmitoyltransferase long chain base subunit 1): involved in, TAS PMID:9363775; IEA
- TECR (trans-2,3-enoyl-CoA reductase): involved in, IMP PMID:25049234; IBA; IEA
- TECRL (trans-2,3-enoyl-CoA reductase like): involved in, IBA
- TEX2 (testis expressed 2): involved in, NAS PMID:16449791

Genes annotated directly: involved in, IEA (32):
ACER2, ACER3, ASAH1, ASAH2, CERS1, CERS2, CERS3, CERS4, CERS5, CERS6, FADS3, FUT3, FUT4, FUT5, FUT6, FUT7, FUT9, GBA1, GBA2, KDSR, PSAP, PSAPL1, SFTPB, SGPL1, SMPD2,
SMPD3, SPTLC2, SPTLC3, SPTSSA, SPTSSB, ST8SIA1, UGCG

Further genes annotated to more specific terms (111):
- ELOVL3 (ELOVL fatty acid elongase 3)
- SPHK2 (sphingosine kinase 2)
- PLPP3 (phospholipid phosphatase 3)
- ARSA (arylsulfatase A)
- OSBP (oxysterol binding protein)
- LCT (lactase)
- VPS54 (VPS54 subunit of GARP complex)
- ABCG2 (ATP binding cassette subfamily G member 2 (JR blood group))
- HACD1 (3-hydroxyacyl-CoA dehydratase 1)
- ST3GAL5 (ST3 beta-galactoside alpha-2,3-sialyltransferase 5)
- TM9SF2 (transmembrane 9 superfamily member 2)
- SGPP1 (sphingosine-1-phosphate phosphatase 1)
- ELOVL6 (ELOVL fatty acid elongase 6)
- ST3GAL1 (ST3 beta-galactoside alpha-2,3-sialyltransferase 1)
- ABCA12 (ATP binding cassette subfamily A member 12)
- ALDH3B1 (aldehyde dehydrogenase 3 family member B1)
- ST8SIA4 (ST8 alpha-N-acetyl-neuraminide alpha-2,8-sialyltransferase 4)
- ST8SIA6 (ST8 alpha-N-acetyl-neuraminide alpha-2,8-sialyltransferase 6)
- ST3GAL3 (ST3 beta-galactoside alpha-2,3-sialyltransferase 3)
- ABCA8 (ATP binding cassette subfamily A member 8)
- ST6GALNAC3 (ST6 N-acetylgalactosaminide alpha-2,6-sialyltransferase 3)
- ORMDL3
- SGPP2 (sphingosine-1-phosphate phosphatase 2)
- CERK (ceramide kinase)
- SUMF1 (sulfatase modifying factor 1)
- ELOVL1 (ELOVL fatty acid elongase 1)
- UGT8 (UDP glycosyltransferase 8)
- DEGS1
- PPM1L (protein phosphatase, Mg2+/Mn2+ dependent 1L)
- PPT1 (palmitoyl-protein thioesterase 1)
- PLPP1 (phospholipid phosphatase 1)
- ENPP2 (ectonucleotide pyrophosphatase/phosphodiesterase 2)
- A3GALT2 (alpha 1,3-galactosyltransferase 2)
- B3GALNT1 (beta-1,3-N-acetylgalactosaminyltransferase 1 (Globoside blood group))
- ASAH2B (N-acylsphingosine amidohydrolase 2B)
- B4GALT5 (beta-1,4-galactosyltransferase 5)
- SGMS1 (sphingomyelin synthase 1)
- PNPLA1 (patatin like domain 1, omega-hydroxyceramide transacylase)
- PLPP2 (phospholipid phosphatase 2)
- NEU2 (neuraminidase 2)
- NEU4 (neuraminidase 4)
- GALC (galactosylceramidase)
- ELOVL2 (ELOVL fatty acid elongase 2)
- HEXA (hexosaminidase subunit alpha)
- M6PR (mannose-6-phosphate receptor, cation dependent)
- SUMF2 (sulfatase modifying factor 2)
- B3GALT4 (beta-1,3-galactosyltransferase 4)
- LARGE1 (LARGE xylosyl- and glucuronyltransferase 1)
- NEU3 (neuraminidase 3)
- PRKD2 (protein kinase D2)
- ST8SIA5 (ST8 alpha-N-acetyl-neuraminide alpha-2,8-sialyltransferase 5)
- ST8SIA3 (ST8 alpha-N-acetyl-neuraminide alpha-2,8-sialyltransferase 3)
- ENPP7 (ectonucleotide pyrophosphatase/phosphodiesterase 7)
- ELOVL4 (ELOVL fatty acid elongase 4)
- GBA3 (glucosylceramidase beta 3 (gene/pseudogene))
- CSNK1G2 (casein kinase 1 gamma 2)
- B3GALT1 (beta-1,3-galactosyltransferase 1)
- PRKD3 (protein kinase D3)
- SPNS2 (SPNS lysolipid transporter 2, sphingosine-1-phosphate)
- PLEKHA8 (pleckstrin homology domain containing A8)
- GLA (galactosidase alpha)
- NAAA (N-acylethanolamine acid amidase)
- FUT2 (fucosyltransferase 2 (H blood group))
- ELOVL5 (ELOVL fatty acid elongase 5)
- GLB1 (galactosidase beta 1)
- MFSD2B
- FUT1 (fucosyltransferase 1 (H blood group))
- ALDH3B2 (aldehyde dehydrogenase 3 family member B2)
- CEL (carboxyl ester lipase)
- SMPD4 (sphingomyelin phosphodiesterase 4)
- HACD4 (3-hydroxyacyl-CoA dehydratase 4)
- B4GALT6 (beta-1,4-galactosyltransferase 6)
- HACD3 (3-hydroxyacyl-CoA dehydratase 3)
- SAMD8 (sterile alpha motif domain containing 8)
- ELOVL7 (ELOVL fatty acid elongase 7)
- TLCD3B (TLC domain containing 3B)
- B3GALT2 (beta-1,3-galactosyltransferase 2)
- GM2A (ganglioside GM2 activator)
- ST8SIA2 (ST8 alpha-N-acetyl-neuraminide alpha-2,8-sialyltransferase 2)
- DEGS2
- SMPDL3B (sphingomyelin phosphodiesterase acid like 3B)
- CLN8 (CLN8 transmembrane ER and ERGIC protein)
- B3GNT5 (UDP-GlcNAc:betaGal beta-1,3-N-acetylglucosaminyltransferase 5)
- ORMDL1
- ST6GALNAC4 (ST6 N-acetylgalactosaminide alpha-2,6-sialyltransferase 4)
- ORMDL2
- ABCA2 (ATP binding cassette subfamily A member 2)
- ST6GALNAC5 (ST6 N-acetylgalactosaminide alpha-2,6-sialyltransferase 5)
- CYP4F22 (cytochrome P450 family 4 subfamily F member 22)
- ABCC1 (ATP binding cassette subfamily C member 1 (ABCC1 blood group))
- MECR (mitochondrial trans-2-enoyl-CoA reductase)
- A4GALT (alpha 1,4-galactosyltransferase (P1PK blood group))
- AGK (acylglycerol kinase)
- SPHK1 (sphingosine kinase 1)
- B4GALNT1 (beta-1,4-N-acetyl-galactosaminyltransferase 1)
- B4GALT3 (beta-1,4-galactosyltransferase 3)
- VAPA (VAMP associated protein A)
- SMPD1 (sphingomyelin phosphodiesterase 1)
- ST3GAL2 (ST3 beta-galactoside alpha-2,3-sialyltransferase 2)
- NSMAF (neutral sphingomyelinase activation associated factor)
- CLN6 (CLN6 transmembrane ER protein)
- HACD2 (3-hydroxyacyl-CoA dehydratase 2)
- HEXB (hexosaminidase subunit beta)
- SGMS2 (sphingomyelin synthase 2)
- PRKD1 (protein kinase D1)
- FA2H (fatty acid 2-hydroxylase)
- CERT1 (ceramide transporter 1)
- NEU1 (neuraminidase 1)
- B4GALT4 (beta-1,4-galactosyltransferase 4)
- PLA2G15 (phospholipase A2 group XV)
- ST6GALNAC6 (ST6 N-acetylgalactosaminide alpha-2,6-sialyltransferase 6)

GO term: sphingolipid metabolic process
The chemical reactions and pathways involving sphingolipids, any of a class of lipids containing the long-chain amine diol sphingosine or a closely related base (a sphingoid).
Identifier: GO:0006665
Synonyms: sphingolipid metabolism
Parent terms: is a lipid metabolic process
Child terms with annotated genes: sphinganine-1-phosphate metabolic process (1); ceramide metabolic process (96); sphingomyelin metabolic process (24); glycosphingolipid metabolic process (68); sphingolipid biosynthetic process (98); sphingolipid catabolic process (44); sphingoid metabolic process (23)
